# Cdr2 medial cortical node complex

Organism: Schizosaccharomyces pombe
Source: Gene Ontology annotations
Aspect: cellular component
Evidence codes: EXP inferred from experiment; IDA direct assay; NAS non-traceable author statement

A megadalton-sized complex at the medial cortex organized as an oligomeric core of SAD family protein kinases involved in cell size-dependent localization and phosphorylation of Wee1 during interphase.

Genes annotated directly (4):
- arf6 (ADP-ribosylation factor-like protein Arf6): part of, IDA (existence overlaps mitotic interphase) PMID:34958661; NAS PMID:34958661
- cdr2 (serine/threonine protein kinase Cdr2): part of, IDA PMID:22918943; IDA PMID:24982431; IDA (existence overlaps mitotic G2 phase) PMID:25501814; IDA (existence overlaps cellular hyperosmotic response) PMID:28924043; 2 more
- cdr1 (serine/threonine protein kinase (NIM1 family) Cdr1/Nim1): part of, EXP (existence overlaps mitotic interphase) PMID:29514920; NAS PMID:34958661
- wee1 (protein kinase Wee1): part of, EXP (existence overlaps mitotic interphase) PMID:29514920; NAS PMID:34958661

Identifier: GO:0110115
Synonyms: interphase cortical node; interphase node
Parent terms: is a protein kinase complex; part of medial cortical node
